# PMC9724253-12920 2022 1407 MOESM1 ESM.pdf-144-ELK4 ELK4

Organism: Homo sapiens
Source: Enrichr library Rummagene transcription factors
Set type: gene sets mined from supplementary tables of open-access papers
Resource: https://rummagene.com/

Genes (37):
ELMOD1, ELOF1, ELOVL5, ELP2, ELP5, EMC10, EMC6, EMC8, EML2, EML3, EML5, EMSY, ENAH, ENAM, ENC1, ENGASE, ENKUR, ENTHD1, EOGT, EPB41, EPB41L2, EPB41L5, EPOR, EQTN, ERCC6,
ERCC6L2, ERG, ERGIC1, ERGIC2, ERI3, ERICH3, ERLEC1, ERLIN1, ERRFI1, ESAM, ESR2, ESRRA

Study: PMC9724253
